Gene set: PMC10311050-mmc2.pdf-15-IRAK2 IRAK2
Species: Homo sapiens
Database: Enrichr library Rummagene kinases
Study: PMC10311050
Set type: gene sets mined from supplementary tables of open-access papers
Resource: https://rummagene.com/

Genes (84):
- ACTN1 (actinin alpha 1)
- ACTN4 (actinin alpha 4)
- ADAM17 (ADAM metallopeptidase domain 17)
- APBB2 (amyloid beta precursor protein binding family B member 2)
- ARHGAP35 (Rho GTPase activating protein 35)
- ARL4C (ARF like GTPase 4C)
- ASB5 (ankyrin repeat and SOCS box containing 5)
- ASXL1 (ASXL transcriptional regulator 1)
- ATOX1 (antioxidant 1 copper chaperone)
- BCAR3 (BCAR3 adaptor protein, NSP family member)
- BCL10 (BCL10 immune signaling adaptor)
- BICD1 (BICD cargo adaptor 1)
- CALD1 (caldesmon 1)
- CAV1 (caveolin 1)
- CCDC80 (coiled-coil domain containing 80)
- CGB1 (chorionic gonadotropin subunit beta 1)
- CGB2 (chorionic gonadotropin subunit beta 2)
- CGB3 (chorionic gonadotropin subunit beta 3)
- CGB5 (chorionic gonadotropin subunit beta 5)
- CGB7 (chorionic gonadotropin subunit beta 7)
- CGB8 (chorionic gonadotropin subunit beta 8)
- COL11A1 (collagen type XI alpha 1 chain)
- COL4A1 (collagen type IV alpha 1 chain)
- CORO1C (coronin 1C)
- CRIM1 (cysteine rich transmembrane BMP regulator 1)
- DST (dystonin)
- DUSP4 (dual specificity phosphatase 4)
- ERRFI1 (ERBB receptor feedback inhibitor 1)
- ETS1 (ETS proto-oncogene 1, transcription factor)
- EXT1 (exostosin glycosyltransferase 1)
- FIBP (FGF1 intracellular binding protein)
- FLOT1 (flotillin 1)
- FN1 (fibronectin 1)
- FNDC3B (fibronectin type III domain containing 3B)
- FOXP1 (forkhead box P1)
- FTH1 (ferritin heavy chain 1)
- GADD45A (growth arrest and DNA damage inducible alpha)
- GCN1 (GCN1 activator of EIF2AK4)
- GCNT4 (glucosaminyl (N-acetyl) transferase 4)
- GSK3B (glycogen synthase kinase 3 beta)
- ITGB1 (integrin subunit beta 1)
- KCNJ15 (potassium inwardly rectifying channel subfamily J member 15)
- KLF6 (KLF transcription factor 6)
- KRT19 (keratin 19)
- LHB (luteinizing hormone subunit beta)
- LPP (LIM domain containing preferred translocation partner in lipoma)
- LSM3 (LSM3 homolog, U6 small nuclear RNA and mRNA degradation associated)
- LUZP1 (leucine zipper protein 1)
- MTCL1 (microtubule crosslinking factor 1)
- MTHFD1L (methylenetetrahydrofolate dehydrogenase (NADP+ dependent) 1 like)
- MYCT1 (MYC target 1)
- MYH9 (myosin heavy chain 9)
- MYOF (myoferlin)
- NAV1 (neuron navigator 1)
- NRP1 (neuropilin 1)
- NTM (neurotrimin)
- PADI2 (peptidyl arginine deiminase 2)
- PAPPA (pappalysin 1)
- PRPF18 (pre-mRNA processing factor 18)
- PTPN14 (protein tyrosine phosphatase non-receptor type 14)
- RAI14 (retinoic acid induced 14)
- RARB (retinoic acid receptor beta)
- RPL22L1 (ribosomal protein L22 like 1)
- RSPRY1 (ring finger and SPRY domain containing 1)
- SERPINE1 (serpin family E member 1)
- SHB (SH2 domain containing adaptor protein B)
- SIGLEC15 (sialic acid binding Ig like lectin 15)
- SMAD3 (SMAD family member 3)
- SMAD7 (SMAD family member 7)
- SMURF2 (SMAD specific E3 ubiquitin protein ligase 2)
- SOCS3 (suppressor of cytokine signaling 3)
- SPCS3 (signal peptidase complex subunit 3)
- ST8SIA6 (ST8 alpha-N-acetyl-neuraminide alpha-2,8-sialyltransferase 6)
- STARD13 (StAR related lipid transfer domain containing 13)
- TNFSF10 (TNF superfamily member 10)
- TNFSF8 (TNF superfamily member 8)
- TPM1 (tropomyosin 1)
- TRAM2 (translocation associated membrane protein 2)
- TRIO (trio Rho guanine nucleotide exchange factor)
- TSPYL1 (TSPY like 1)
- TSPYL6 (TSPY like 6)
- WDFY2 (WD repeat and FYVE domain containing 2)
- WWTR1 (WW domain containing transcription regulator 1)
- ZMYND8 (zinc finger MYND-type containing 8)
